endodermal-mesodermal cell signaling
Macaca mulatta, Gene Ontology annotations

Any process that mediates the transfer of information from endodermal cells to mesodermal cells.

Identifier: GO:0003133
Synonyms: endodermal-mesodermal cell signalling
Parent terms: is a cell-cell signaling
Aspect: biological process
Evidence codes: IEA electronic annotation

Genes annotated directly (1):
- BMP2 (bone morphogenetic protein 2): involved in, IEA
